# pyridoxine-dependent epilepsy

Organism: Homo sapiens
Source: Alliance of Genome Resources disease annotations
Evidence codes: IEA electronic annotation

An epilepsy that is characterized by intractable seizures within the first weeks to months of life that are not controlled with antiepileptic drugs but respond both clinically and electrographically to large daily supplements of pyridoxine.

Associated genes (1):
- ALDH7A1 (aldehyde dehydrogenase 7 family member A1): implicated via orthology, IEA based on Aldh7a1 (Mmu), aldh7a1 (Dre)

Further genes annotated to more specific terms (1):
PLPBP

Identifier: DOID:0080768
Synonyms: EPD; PDE; pyridoxine dependency; pyridoxine dependency with seizures; pyridoxine-dependent seizures; vitamin B6-dependent seizures
Parent terms: is a autosomal recessive disease; is a early-onset epilepsy
Child terms with annotated genes: early-onset vitamin B6-dependent epilepsy 4 (1); early-onset vitamin B6-dependent epilepsy 1 (1)
